# Neuronal precursor cell, Brain

Organism: Mus musculus
Source: CellMarker 2.0
Tissue: Brain
Condition: normal

Marker genes (2):
- Sox11 (SRY (sex determining region Y)-box 11): experiment (PMID 32221280)
- Stmn2 (stathmin-like 2): experiment (PMID 32221280)

Papers: Human iPSC-derived mature microglia retain their identity and functionally integrate in the chimeric mouse brain. Nature communications 2020 (PMID 32221280)
